Organism: Mus musculus
Source: miEAA, miRWalk GO mature

microRNAs (1):
- mmu-miR-15a-5p

microRNA set: GO0044429 mitochondrial part
